mitochondrial phosphate ion transmembrane transport
Candida parapsilosis CDC317, Gene Ontology annotations

The process in which a phosphate ion is transported across a mitochondrial membrane, into or out of the mitochondrion.

Identifier: GO:1990547
Parent terms: is a phosphate ion transmembrane transport
Aspect: biological process
Evidence codes: IEA electronic annotation

Genes annotated directly (2):
- MIR1 (Mir1p): acts upstream of or within, IEA
- CPAR2_406100 (Cu/Pi carrier): acts upstream of or within, IEA
